transmitter-gated monoatomic ion channel activity involved in regulation of postsynaptic membrane potential
Caenorhabditis elegans, Gene Ontology annotations

Any transmitter-gated ion channel activity that is involved in regulation of postsynaptic membrane potential.

Identifier: GO:1904315
Parent terms: is a transmitter-gated monoatomic ion channel activity
Child terms with annotated genes: acetylcholine-gated monoatomic cation-selective channel activity (31)
Aspect: molecular function
Evidence codes: IBA biological aspect of ancestor

Genes annotated directly: enables, IBA (10):
glr-1 glr-2 glr-3 glr-4 glr-5 glr-6 glr-7 lgc-36 lgc-37 nmr-2

Further genes annotated to more specific terms (31):
acr-19 acr-17 lev-1 unc-63 lgc-4 lgc-26 lev-8 lgc-25 acr-8 acr-15 lgc-27 unc-38 acr-25 acr-18 eat-2 acr-9 pbo-5 acr-10 lgc-22 unc-29 acr-21 acr-6 acr-11 acr-3 pbo-6
acr-16 lgc-20 acr-2 acr-14 acr-7 lgc-21
